Disease: spermatogenic failure 79
Species: Mus musculus
Database: Alliance of Genome Resources disease annotations
Description: A spermatogenic failure characterized by an abnormal acrosome reaction and impaired membrane potential after capacitation that has material basis in homozygous mutation in the KCNU1 gene on chromosome 8p11.23.
Identifier: DOID:0070578
Synonyms: SPGF79
Parent terms: is a autosomal recessive disease; is a spermatogenic failure
Evidence codes: IEA electronic annotation

Associated genes (1):
- Kcnu1 (potassium channel, subfamily U, member 1): implicated via orthology, IEA based on KCNU1 (Hsa)
